Organism: Mus musculus
Source: Gene Ontology annotations
Aspect: biological process
Evidence codes: IBA biological aspect of ancestor; IEA electronic annotation; IMP mutant phenotype; ISO sequence orthology; ISS sequence or structural similarity

Genes annotated directly (8):
- Ggt1 (gamma-glutamyltransferase 1): involved in, IEA; ISS; IBA
- Chac2 (ChaC, cation transport regulator 2): involved in, IEA; IBA
- Cndp2 (CNDP dipeptidase 2): involved in, IMP PMID:34324979
- Ggt5 (gamma-glutamyltransferase 5): involved in, IEA; IBA; ISO
- Dpep1 (dipeptidase 1): involved in, IMP PMID:9560193
- Chac1 (ChaC, cation transport regulator 1): involved in, IMP PMID:40267214; IEA; IBA
- Ggt7 (gamma-glutamyltransferase 7): involved in, IEA; IBA
- Oplah (5-oxoprolinase (ATP-hydrolysing)): involved in, IMP PMID:30032247; IBA

GO term: glutathione catabolic process
The chemical reactions and pathways resulting in the breakdown of glutathione, the tripeptide glutamylcysteinylglycine, which acts as a coenzyme for some enzymes and as an antioxidant in the protection of sulfhydryl groups in enzymes and other proteins.
Identifier: GO:0006751
Synonyms: glutathione breakdown; glutathione catabolism; glutathione degradation
Parent terms: is a glutathione metabolic process; is a modified amino acid catabolic process; is a sulfur compound catabolic process
